Organism: Sus scrofa
Source: Gene Ontology annotations
Aspect: biological process
Evidence codes: IEA electronic annotation

Genes annotated directly (1):
- IQSEC2 (IQ motif and Sec7 domain ArfGEF 2): involved in, IEA

GO term: regulation of AMPA glutamate receptor clustering
Any process that modulates the frequency, rate or extent of AMPA glutamate receptor clustering.
Identifier: GO:1904717
Synonyms: regulation of alpha-amino-3-hydroxy-5-methyl-4-isoxazole propionate selective glutamate receptor clustering; regulation of AMPA receptor clustering
Parent terms: is a regulation of glutamate receptor clustering
Regulates: regulates AMPA glutamate receptor clustering
